mmu-miR-151-5p
Mus musculus, RegNetwork

Targets (137):
4930555G01Rik, 4933407I18Rik, Abca8b, Abcc5, Ablim3, Adgrb1, Adgrl3, AF529169, Ak2, Ap3b1, Ap5s1, Armcx6, Atg5, Atp12a, AU040320, B4galt3, Bacc1, Bivm, Bloc1s6, Btg1, Cab39, Cap1, Casz1, Ccnd3, Cdk8,
Cdkn1c, Cep128, Cfdp1, Cnot3, Crtam, Ctla4, Ctsf, Cul3, D830030K20Rik, Denr, Dnajc22, Dnm1, Dyrk1b, Ecm1, Efs, Entpd3, Epc1, Epn1, Fam110b, Fga, Fkbp5, Fpgs, Ggn, Ghrl, Gm10128,
Gria4, Hspa4l, Huwe1, Kank4, Khdrbs2, Kmt2a, Krt4, Lcor, Ldb1, Lst1, Luc7l, Luzp1, Lyrm4, Map3k14, Mefv, Metap1, Mhrt, Mrps23, Mtch1, Nab2, Neurod2, Nmb, Nnat, Ntaq1, Odz2,
Otub1, Otud7a, Pcdh15, Pcgf5, Pgm3, Pigs, Plppr5, Pnma3, Polr3d, Pon3, Pou2f2, Ppm1a, Ppp1r3b, Ppp4r1, Prcc, Prkag1, Prkcq, Procr, Psmc6, Ptpro, Ralgapa1, Rbm4b, Rbm7, Rnf43, Rragc,
Rrbp1, Runx1t1, Sars1, Sdhd, Sema5b, Sgms2, Slc16a9, Snn, Snta1, Sox11, Sp5, Spink2, Sptb, Srp68, Sybu, Tanc1, Tbpl1, Tctn3, Thra, Tln2, Tpk1, Triqk, Trit1, Tsen15, Unc79,
Usp12, Usp18, Usp47, Vps13c, Vps25, Wnt1, Ypel4, Zfc3h1, Zfp185, Zfp512, Znfx1, Zpr1
